SIX2 (SIX homeobox 2)
Homo sapiens, ChEA3, Enrichr query co-occurrence library

Content: the 300 genes that most often appear with the factor in gene lists submitted for enrichment analysis

Co-occurring genes (298):
SIX1, OSER1, NCOA3, IRX3, PTP4A3, FOXC1, AURKB, TINAGL1, BHLHE40, NR2F2, PITX2, SOX9, HHAT, LRIG1, DDR2, PXDN, ID3, BCL11A, PITX1, SFRP1, CYP1B1, FOS, CYP26B1, LPAR1, HOOK2,
ID2, MAFB, PLPP3, GATA3, FZD9, NFIA, EBF3, SOX11, EBF1, IGFBP2, COL1A1, KLF4, DLEC1, GAS1, IGFBP3, FOXD1, EPAS1, CXCL12, CCN1, TWIST1, NR2F1, EGR1, PDGFRA, TCF7L2, TBX15,
SFRP2, THBS1, CCN2, CACNA1A, EBF2, FN1, NPRL3, NFIB, IGFBP5, CXCR4, ISL1, KCNMA1, ATF3, MSX1, FGFR2, TBX2, DUSP6, FBN2, PROX1, ANK1, FGFR1, SNAI2, GDF15, IRX5, BMP2,
CHD6, LOXL2, WNT5A, EYA1, LMX1B, CDKN1C, COL5A1, CRABP2, FST, ID4, CDH11, MN1, PLPPR3, TBX3, TFAP2C, MAF, EN1, DDIT4, CELSR1, TFAP2A, CXCL10, PRRX1, RUNX1, SALL1, ZFP36L1,
GADD45B, PBX1, TGFB2, FGFR3, PAX9, SMIM29, HOOK1, ITM2C, MRTFA, ID1, EGR2, CACNA2D3, MEIS2, VSIG2, FOXF2, GATA6, INHBB, DLX2, EGFR, FOXQ1, KIF26B, JUN, GATA2, RGMA, NUAK1,
NR4A2, BMP7, DUSP4, FOXA1, ONECUT2, FOXC2, COL2A1, NRXN1, LOX, GREM1, PTN, BCL11B, ALDH1A2, CDKN1A, LEF1, FOXP2, SMAD6, ZIC2, IGFBP4, SOX2, IGF2, COL12A1, ZFHX3, INSM1, PENK,
LIMCH1, MLF2, NAV2, OSR2, HAS2, SERPINB8, EFNA5, IRS2, HMGA2, ALX4, CCND1, HEY1, FLRT2, MECOM, CHEK2, WNT11, TGFBI, NR4A1, GLI2, SMOC2, MEIS1, MSX2, ADM, TBX18, SIM2,
EYA2, SLIT2, FOXP1, THBS2, SOCS3, ATP1B1, COL4A2, EYA4, GATD3, CPA4, NTN1, DSP, LHX2, BDNF, RUNX3, CITED2, LGALSL, FBN1, BMP4, WNT7B, GABRB3, DCN, SULF1, PCDH7, NELL2,
ADAM12, EPHA4, IRX1, SPOCK1, COL1A2, EGLN3, ADAMTS1, TIMP3, DNPEP, TNC, CRABP1, SYT1, PDK4, GFRA1, DKK1, RUNX1T1, TBX1, PCDHB16, GAD1, DLX1, WNT4, HSPB1, CADPS2, ZIC1, KAZALD1,
MEST, DPYSL2, SGK1, VCAN, ADRA2A, AUTS2, NFIX, RORA, SCARA3, SHOX2, TGFBR3, COL3A1, EFNB2, MME, PCOLCE, CRLF1, ALCAM, SERPINE1, EFNA2, CREB3L1, CHST2, TRIB2, ANK2, SMAD3, GRB10,
STC2, DUSP5, NGFR, PHLDA1, PXMP2, ETV1, BARX1, NEFM, TWIST2, SOX4, PKDCC, DUSP12, NPTX2, SLC6A2, HS3ST3B1, OTX1, DLL1, SIX3, CDH2, HLX, THBD, GADD45G, ALDH1A3, CASZ1, MGP,
PGF, RGS2, MMP2, SHISA2, PKN1, MYC, PAX6, NPNT, TOX, AKAP12, CADM1, FBXO32, ZFHX4, AXL, COBL, SPARC, SERPINE2, NPPC, NRN1, BASP1, RUNX2, COLEC12, JAG1
